GO term: positive regulation of p38MAPK cascade
Species: Macaca mulatta
Database: Gene Ontology annotations
Description: Any process that activates or increases the frequency, rate or extent of p38MAPK cascade.
Identifier: GO:1900745
Synonyms: activation of p38 cascade; activation of p38 MAPK cascade; positive regulation of p38 cascade; positive regulation of p38 MAPK cascade; up regulation of p38 cascade; up regulation of p38 MAPK cascade
Parent terms: is a positive regulation of MAPK cascade; is a regulation of p38MAPK cascade
Regulates: positively regulates p38MAPK cascade
Aspect: biological process
Evidence codes: IBA biological aspect of ancestor; IEA electronic annotation; ISS sequence or structural similarity

Genes annotated directly (6):
- LEP (leptin): involved in, IEA; ISS
- RELL2 (RELT like 2): involved in, IEA; IBA
- GADD45A (growth arrest and DNA damage inducible alpha): involved in, IEA; IBA
- GADD45G (growth arrest and DNA damage inducible gamma): involved in, IBA; IEA
- GADD45B (growth arrest and DNA damage inducible beta): involved in, IBA; IEA
- RELL1 (RELT like 1): involved in, IEA; IBA

Genes annotated directly: involved in, IEA (13):
BMP4, BMP2, MAP3K4, SPI1, MFHAS1, DSC2, ZC3H12A, HAND2, PJA2, MINK1, SPHK1, AGER, STK39
